Organism: Homo sapiens
Source: CellMarker 2.0
Tissue: Placenta
Condition: normal

Marker genes (1):
- CCR2 (C-C motif chemokine receptor 2): review (PMID 33601417)

Cell type: Monocyte, Placenta
Cell Ontology: CL:0000576
Papers: Gatekeepers of the fetus: Characterization of placental macrophages. The Journal of experimental medicine 2021 (PMID 33601417)
